Set: Middle East respiratory syndrome-related coronavirus nsp8 protein (gene: orf1ab)
Species: Homo sapiens
Database: Enrichr library Virus-Host PPI P-HIPSTer 2020
Set type: human proteins that interact, or are predicted to interact, with a virus or viral protein
Resource: http://phipster.org/

Genes (28):
- ISG15 (ISG15 ubiquitin like modifier)
- STAT3 (signal transducer and activator of transcription 3)
- CUL1 (cullin 1)
- B2M (beta-2-microglobulin)
- HSPA4 (heat shock protein family A (Hsp70) member 4)
- RHOA (ras homolog family member A)
- APP (amyloid beta precursor protein)
- SPTA1 (spectrin alpha, erythrocytic 1)
- SRC (SRC proto-oncogene, non-receptor tyrosine kinase)
- EZR (ezrin)
- BAG3 (BAG cochaperone 3)
- SPTBN5 (spectrin beta, non-erythrocytic 5)
- CHRNB1 (cholinergic receptor nicotinic beta 1 subunit)
- ELAVL1 (ELAV like RNA binding protein 1)
- SPTBN1 (spectrin beta, non-erythrocytic 1)
- MSN (moesin)
- EP300 (EP300 lysine acetyltransferase)
- GRB2 (growth factor receptor bound protein 2)
- ARHGEF4 (Rho guanine nucleotide exchange factor 4)
- RAD23B (RAD23 nucleotide excision repair protein B)
- BCAR1 (BCAR1 scaffold protein, Cas family member)
- UBB (ubiquitin B)
- MACF1 (microtubule actin crosslinking factor 1)
- SPTAN1 (spectrin alpha, non-erythrocytic 1)
- SPTBN2 (spectrin beta, non-erythrocytic 2)
- PLEC (plectin)
- ABI1 (abl interactor 1)
- STAT1 (signal transducer and activator of transcription 1)
